# CLYBL-AS2

Organism: Homo sapiens
Source: Enrichr library lncHUB lncRNA Co-Expression
Set type: genes whose expression correlates most with the named gene across public RNA-seq samples
Resource: https://amp.pharm.mssm.edu/lnchub/

Genes (100):
ADAM20, ADAT2, AGO3, ANKAR, ANKRD36, ANKRD36B, ANKRD61, ARID1B, ARL13A, ARL17A, ARL17B, ATAD2B, ATAD5, ATXN3, BIRC6, BTBD18, C11orf65, C6orf163, CCDC144A, CD160, CLDN20, CNTRL, DGKH, EBLN2, ETDC,
GCNT7, GPR18, GPR52, HELZ, HMBOX1, INO80D, INTS6, LCOR, LRRC37A, LRRC37A2, MDM4, MPHOSPH9, N4BP2L2, NFAT5, NKTR, NPIPB5, NPIPB6, NPIPB8, NPIPB9, NUDT13, NUTM2G, OCLM, PHC3, POU5F2, PROX2,
PRSS48, PUS7L, RBM26, RC3H1, SHPRH, SLC60A2, SMG1, SPATA31G1, SPDYE1, SPDYE16, SPDYE2, SPDYE21, SPDYE2B, SPDYE5, SPDYE6, SPDYE8, SPDYE9, SPIN2A, SPMIP2, SUGT1, SUMO4, TAS2R13, TAS2R19, TAS2R20, TAS2R3,
TAS2R30, TAS2R31, TAS2R4, TAS2R43, TAS2R46, TAS2R50, TMPPE, TNRC6B, TRIM13, TSSK4, TYW5, UBN2, USF3, USP45, VPS13C, ZNF141, ZNF207, ZNF26, ZNF460, ZNF717, ZNF782, ZNF808, ZNF81, ZNF852, ZNF891
